Disease: lung large cell carcinoma
Species: Xenopus tropicalis
Database: Alliance of Genome Resources disease annotations
Identifier: DOID:4556
Synonyms: large cell carcinoma of lung
Parent terms: is a lung non-small cell carcinoma; is a large cell carcinoma
Child terms with annotated genes: large cell neuroendocrine carcinoma (1)
Evidence codes: IEA electronic annotation

Associated genes (2):
- chrna5 (cholinergic receptor nicotinic alpha 5 subunit): marker via orthology, IEA based on CHRNA5 (Hsa)
- ptpn13 (protein tyrosine phosphatase non-receptor type 13): marker via orthology, IEA based on PTPN13 (Hsa)

Further genes annotated to more specific terms (1):
- slc7a5 (solute carrier family 7 member 5)
